# ADAMTS12

Organism: Homo sapiens
Source: miEAA, miRTarBase mature

microRNAs (2):
hsa-miR-26b-5p, hsa-miR-335-5p
